Phenotype: Ventral hernia
Species: Homo sapiens
Database: Human Phenotype Ontology gene annotations
Description: Ventral hernia refers to a condition in which abdominal contents protrude through a weakened portion of the abdominal wall.
Identifier: HP:0002933
Parent terms: is a Hernia of the abdominal wall

Genes with this phenotype in their diseases (5):
- NXN (nucleoredoxin): robinow syndrome, autosomal recessive 2 (OMIM:618529, 1/3)
- EFEMP1 (EGF-like fibulin extracellular matrix protein 1): cutis laxa, autosomal recessive, type 1d (OMIM:620780, 1/4)
- POGZ (pogo transposable element derived with ZNF domain): White-Sutton syndrome (ORPHA:468678, very rare)
- AEBP1 (AE binding protein 1): Classical-like Ehlers-Danlos syndrome type 2 (ORPHA:536532, frequent); Ehlers-Danlos syndrome, classic-like, 2 (OMIM:618000, 2/3)
- TWIST2 (twist family bHLH transcription factor 2): ablepharon macrostomia syndrome (OMIM:200110)
